SAM complex
Rattus norvegicus, Gene Ontology annotations

A large complex of the mitochondrial outer membrane that mediates sorting of some imported proteins to the outer membrane and their assembly in the membrane; functions after import of incoming proteins by the mitochondrial outer membrane translocase complex.

Identifier: GO:0001401
Synonyms: mitochondrial sorting and assembly machinery complex; TOB complex
Parent terms: is a mitochondrial outer membrane translocase complex
Aspect: cellular component
Evidence codes: IBA biological aspect of ancestor; IEA electronic annotation; ISO sequence orthology

Genes annotated directly (4):
- Mtx1 (Metaxin 1): part of, IEA; IBA; ISO
- Mtx2 (metaxin 2): part of, IEA; ISO
- Mtx3 (metaxin 3): part of, IEA
- Samm50 (SAMM50 sorting and assembly machinery component): part of, IBA; ISO
